Set: GOBP_REGULATION_OF_LIPID_LOCALIZATION
Species: Mus musculus
Database: MSigDB 2026.2.Mm, GO biological process
Description: regulation of lipid localization
Exact source: GO:1905952

Members (193):
Abca1, Abca12, Abca13, Abca2, Abca3, Abca5, Abca7, Abca8a, Abca8b, Abcb4, Abcg1, Abcg4, Acacb, Acsl1, Acsl4, Acsl5, Acsl6, Adipoq, Agt, Agtr1a, Agtr2, Akt1, Akt2, Angptl3, Angptl4,
Anxa2, Apoa1, Apoa2, Apoa4, Apob, Apoc1, Apoc2, Apoc3, Apoe, Arv1, Asxl1, Asxl2, Atp5pf, Atp8a1, Atp8a2, Avpr1b, Bmp6, C1qtnf1, C3, Cav1, Cd36, Ces1a, Ces1e, Ces1f, Ces1g,
Clstn3, Commd1, Crh, Crhr1, Crp, Cry1, Cry2, Cyp19a1, Cyp2j5, Cyp4f15, Dab2, Dbi, Dennd5b, Ecrg4, Edn1, Eepd1, Egf, Ehd1, Eprs1, Erfe, Fabp3, Fasl, Fis1, Furin, Fxn,
Gal, Galr1, Gdf9, Ghrl, Gpihbp1, Gps2, Gsk3a, Gsk3b, Hbp1, Hilpda, Hrh2, Hrh3, Igfbp3, Ikbke, Il1a, Il1b, Irak1, Irs2, Itgav, Itgb3, Kcnk9, Kdm5b, Lamtor1, Ldlrap1, Lep,
Lipc, Lipg, Lpcat3, Lpl, Lrat, Lrp1, Map2k6, Mapk3, Mapk9, Mfn2, Mif, Mpo, Msr1, Mup1, Mup11, Mup2, Mup3, Mup4, Mup5, Myb, Naxe, Nfkb1, Nfkbia, Nkx3-1, Nmb,
Nr1h2, Nr1h3, Nrg1, Ntsr1, Nucb2, Nus1, Osbpl6, Oxt, P2rx7, P2ry2, Pcsk9, Pitpnm2, Pla2g10, Pla2g3, Pla2g4a, Pla2g6, Pla2g7, Pla2r1, Plin2, Plin3, Plin5, Pltp, Pomc, Pon1, Ppara,
Pparg, Prap1, Prelid1, Ptch1, Ptges, Ptpn11, Ptpn2, Ren1, Repin1, Retn, Rpl36, Runx1, Sar1b, Scarb1, Scp2, Sec24a, Shh, Sirt1, Spp1, Srebf2, Sstr4, Surf4, Syk, Tac1, Taok3,
Thbs1, Tmem135, Tmem30a, Tmem97, Tmf1, Tnfrsf11a, Tnfsf11, Trem2, Triap1, Tspo, Ttc39b, Vapa, Vstm2a, Washc1, Xrcc4, Yjefn3, Zc3h12a, Zdhhc8
